half bridge of mitotic spindle pole body
Nakaseomyces glabratus CBS 138, Gene Ontology annotations

Structure adjacent to the plaques of the mitotic spindle pole body.

Identifier: GO:0061496
Parent terms: is a half bridge of spindle pole body; part of mitotic spindle pole body
Aspect: cellular component
Evidence codes: IEA electronic annotation

Genes annotated directly: located in, IEA (4):
- CAGL0I02464g
- CAGL0J08888g
- CAGL0K08954g
- CAGL0L04136g
